Organism: Homo sapiens
Source: Enrichr library Rare Diseases AutoRIF ARCHS4 Predictions
Set type: genes associated with a disease
Resource: https://amp.pharm.mssm.edu/geneshot/

Genes (200):
ABCC1, ABCD1, ACADVL, ACIN1, ACSM5, ADIPOR2, AGFG2, AGPAT3, AKT1, ALB, ALDH3A2, ALDH4A1, AMBP, ANAPC2, ANKRD52, AOX1, APH1A, APOC1, APOC3, APOC4-APOC2, APOE, APOH, ARFGEF2, ARHGEF11, ASGR2,
ATP1A1, ATRN, ATXN2L, BAG6, BLTP2, C2, C4A, C4B, C7, CDC42BPB, CERS2, CFB, CHMP4B, CIC, CLCN7, CLPTM1, CLUH, CMTR1, CPB2, CTDSP1, CYP11A1, CYP11B1, CYP17A1, CYP21A2, DDB1,
DHCR24, DLST, DNM2, EIF4G1, EPHX1, ERF, ERGIC1, ESRRA, F2, FAM120A, FBRS, FDX1, FDXR, FGB, FOSL2, FOXO4, FURIN, GAA, GAK, GANAB, GASK1B, GJB1, GLUD1, GNS, GRAMD1B,
GRINA, H6PD, HDLBP, HNF4A, HSD3B2, HTT, HUWE1, ILRUN, INF2, INPPL1, INTS1, ISY1-RAB43, ITIH3, KCNQ1, KDM5C, KHNYN, KIAA2013, LAMP1, LONP1, LRP5, LYVE1, MAFK, MAP3K5, MAPKAPK2, MAT1A,
MGAT1, MGAT4B, MINK1, MOGS, MST1, MYO9B, NAGLU, NEURL4, NFE2L1, NOMO1, NOP9, NPLOC4, NR1H4, NR5A1, NUCB1, NUMA1, OGDH, OGFR, OSGIN1, P4HB, PACSIN2, PAH, PC, PCK2, PCNX3,
PCYT2, PDXK, PHRF1, PLEKHM2, PLXNB2, PNPLA6, POR, PPP6R1, PPP6R2, PROC, PRPF8, PRRC2A, RAB35, RAB5C, RAPGEF1, REXO1, RP11-958N24.1, RPTOR, RRBP1, RUSF1, RXRA, SBF1, SBNO2, SCAF1, SCAP,
SCARB1, SDF4, SEC16A, SEC16B, SEC61A1, SELENOP, SEPHS2, SEPTIN9, SERPINA1, SERPINA5, SERPINF2, SLC12A4, SLC23A2, SLC26A1, SLC38A10, SLC39A14, SLC39A7, SLC4A2, SMG5, SPTBN1, SQSTM1, SRCAP, SREBF2, ST3GAL4, STAR,
SULT2A1, SUPT6H, SURF4, SZRD1, TAOK2, TBC1D2B, TBC1D9B, TBX3, TF, TGOLN2, TMBIM1, TMEM259, TMEM63B, TMT1A, TNS3, TPCN1, UBR4, UPF1, USF2, USP19, VTN, WDR81, ZC3H7B, ZDHHC5, ZSWIM8

Set: Adrenal cancer
